GO term: succinate-hydroxymethylglutarate CoA-transferase activity
Species: Bos taurus
Database: Gene Ontology annotations
Description: Catalysis of the reaction: 3-hydroxy-3-methylglutarate + succinyl-CoA = (3S)-3-hydroxy-3-methylglutaryl-CoA + succinate.
Identifier: GO:0047369
Parent terms: is a CoA-transferase activity
Aspect: molecular function
Evidence codes: IEA electronic annotation

Genes annotated directly (1):
- SUGCT (succinyl-CoA:glutarate-CoA transferase): enables, IEA
